mercury ion binding
Rattus norvegicus, Gene Ontology annotations

Binding to a mercury ion (Hg2+).

Identifier: GO:0045340
Synonyms: Hg ion binding; mercury binding
Parent terms: is a transition metal ion binding
Aspect: molecular function
Evidence codes: IDA direct assay; ISO sequence orthology; ISS sequence or structural similarity

Genes annotated directly (6):
- Fn1 (fibronectin 1): enables, IDA PMID:11768240
- Txnrd1 (thioredoxin reductase 1): enables, IDA PMID:20810785
- Park7 (Parkinsonism associated deglycase): enables, ISS; ISO
- Plscr3 (phospholipid scramblase 3): enables, ISS; ISO
- P2rx2 (purinergic receptor P2X 2): enables, IDA PMID:16190872
- Plscr1 (phospholipid scramblase 1): enables, ISS; ISO
